normal protein localization to subtelomeric heterochromatin
Schizosaccharomyces pombe, PomBase single-locus phenotype annotations

A cell phenotype observed in the vegetative growth phase of the life cycle in which the localization of a protein to heterochromatin in subtelomeric regions is normal (i.e. indistinguishable from wild type).

Identifier: FYPO:0003576
Synonyms: normal protein localisation to subtelomeric heterochromatin; normal protein localization to subtelomeric heterochromatin during vegetative growth
Parent terms: is a normal protein localization during vegetative growth

Genes whose perturbation gives this phenotype (17):
- hrr1 (helicase Hrr1): hrr1delta (deletion, Chromatin immunoprecipitation experiment) PMID:22474355
- pcf1 (histone H3-H4 chaperone, CAF assembly factor (CAF-1) complex subunit A Pcf1): pcf1delta (deletion, Chromatin immunoprecipitation experiment) PMID:18761674
- dcr1 (dicer): dcr1delta (deletion, microscopy) PMID:15743828
- chp1 (heterochromatin (HP1) family chromodomain protein Chp1): chp1delta (deletion, Chromatin immunoprecipitation experiment) PMID:17289569
- cid14 (TRAMP complex poly(A) polymerase subunit Cid14): cid14delta (deletion, Chromatin immunoprecipitation experiment) PMID:17512405
- taz1 (telomere length regulator): taz1delta (deletion, Chromatin immunoprecipitation experiment) PMID:26804021
- tel1 (ATM checkpoint kinase): tel1delta (deletion, Chromatin immunoprecipitation experiment) PMID:12196391
- swi6 (heterochromatin (HP1) family chromodomain protein Swi6): swi6delta (deletion, Chromatin immunoprecipitation experiment) PMID:15372076
- poz1 (protein Poz1): poz1-W209A (amino_acid_mutation, Not assayed or wild type, Chromatin immunoprecipitation experiment) PMID:24240238
- rad17 (RFC-like checkpoint protein Rad17): rad17delta (deletion, Chromatin immunoprecipitation experiment) PMID:12196391
- sir2 (histone deacetylase, Sirtuin family, NAD-dependent Sir2): sir2delta (deletion, Chromatin immunoprecipitation experiment) PMID:38048463
- chp2 (heterochromatin (HP1) family chromodomain protein Chp2): chp2delta (deletion, Chromatin immunoprecipitation experiment) PMID:15372076
- mph1 (dual-specificity protein kinase Mph1): mph1delta (deletion, Chromatin immunoprecipitation experiment) PMID:26804021
- rpt4 (proteasome regulatory subunit Rpt4): rpt4-1 (amino_acid_mutation, Not assayed or wild type, Chromatin immunoprecipitation experiment) PMID:29214404
- rad3 (ATR checkpoint kinase Rad3): rad3delta (deletion, Chromatin immunoprecipitation experiment) PMID:12196391
- clr3 (class 2 histone deacetylase Clr3): clr3delta (deletion, Chromatin immunoprecipitation experiment) PMID:17289569
- ago1 (argonaute): ago1delta (deletion, microscopy) PMID:15743828
